Phenotype: decreased choline O-acetyltransferase activity
Species: Mus musculus
Database: Mouse Genome Informatics, Mammalian Phenotype annotations of single-gene genotypes
Description: reduction in the ability to catalyze the reaction: acetyl-CoA + choline = acetylcholine + CoA
Identifier: MP:0012590
Synonyms: decreased acetyl-CoA:choline O-acetyltransferase activity; decreased CHOACTase activity; decreased choline acetylase activity; decreased choline acetyltransferase activity; reduced acetyl-CoA:choline O-acetyltransferase activity; reduced CHOACTase activity
Parent terms: is a abnormal choline O-acetyltransferase activity
Child terms with annotated genes: decreased brain choline acetyltransferase activity (1)

Genes whose perturbation gives this phenotype (1):
- Cacna1a (calcium channel, voltage-dependent, P/Q type, alpha 1A subunit): Cacna1a<tg-rol>/Cacna1a<tg-rol> PMID:6167317

Further genes annotated to more specific terms (1):
Hprt1
